# stem cell development

Organism: Bos taurus
Source: Gene Ontology annotations
Aspect: biological process
Evidence codes: IEA electronic annotation

The process whose specific outcome is the progression of the stem cell over time, from its formation to the mature structure. Cell development does not include the steps involved in committing a cell to its specific fate.

Genes annotated directly: involved in, IEA (4):
- SHH (sonic hedgehog signaling molecule)
- FGF2 (fibroblast growth factor 2)
- PTPRC (protein tyrosine phosphatase receptor type C)
- MSI2 (musashi RNA binding protein 2)

Further genes annotated to more specific terms (22):
ACVR1 CDH2 EDN1 EDNRA FN1 HAND2 HTR2B JAG1 KBTBD8 KLHL12 NOLC1 NRP1 NRP2 PEF1 PHACTR4 PHOX2B SEMA3A SEMA3C SNAI2 SOX10 SOX8 TCOF1

Identifier: GO:0048864
Parent terms: is a cell development; part of stem cell differentiation
Child terms with annotated genes: neural crest cell development (22)
